GOBP_CONDITIONED_TASTE_AVERSION
Mus musculus, MSigDB 2026.2.Mm, GO biological process

conditioned taste aversion

Exact source: GO:0001661

Members (7):
Ahr, Chrnb2, Drd1, Fos, Grin1, Grm7, Tbr1
